Organism: Sus scrofa
Source: Gene Ontology annotations
Aspect: molecular function
Evidence codes: IEA electronic annotation

Genes annotated directly (1):
- PARP1 (poly(ADP-ribose) polymerase 1): enables, IEA

GO term: NAD+-histone H2BS6 serine ADP-ribosyltransferase activity
Catalysis of the transfer of ADP-ribose groups to the serine-6 or an equivalent residue of the N-terminal tail of histone H2B.
Identifier: GO:0140816
Synonyms: NAD+-histone H2B-S6 serine ADP-ribosyltransferase activity; NAD+-histone-serine ADP-ribosyltransferase activity (H2B-S6 specific)
Parent terms: is a NAD+-protein-serine ADP-ribosyltransferase activity
